Organism: Rattus norvegicus
Source: Gene Ontology annotations
Aspect: biological process
Evidence codes: IDA direct assay; IEA electronic annotation; IEP expression pattern; IMP mutant phenotype; IPI physical interaction; ISO sequence orthology; ISS sequence or structural similarity

Genes annotated directly (70):
- Fos (Fos proto-oncogene, AP-1 transcription factor subunit): involved in, IEP PMID:23110133
- Penk (proenkephalin): involved in, IEP PMID:8584038
- Enpp1 (ectonucleotide pyrophosphatase/phosphodiesterase 1): involved in, IEP PMID:24157151
- Actr3 (actin related protein 3): involved in, IDA PMID:22319661
- Ccr1 (C-C motif chemokine receptor 1): involved in, IEP PMID:23110133
- Fbn1 (fibrillin 1): involved in, IEP PMID:11012893
- Cldn1 (claudin 1): involved in, IEP PMID:18031476
- Crk (CRK proto-oncogene, adaptor protein): involved in, IPI with Igf1r PMID:12837295
- Ppargc1a (PPARG coactivator 1 alpha): involved in, IDA PMID:18511507
- Ccl5 (C-C motif chemokine ligand 5): involved in, IEP PMID:20429874
- Eln (elastin): involved in, IEP PMID:9224206
- Smad3 (SMAD family member 3): involved in, IEP PMID:33409963; IEA; ISO
- Postn (periostin): involved in, IEP PMID:22886209
- Sox9 (SRY-box transcription factor 9): involved in, ISS; IEA; ISO
- Abl1 (ABL proto-oncogene 1, non-receptor tyrosine kinase): involved in, IEP PMID:15629889
- Dbn1 (drebrin 1): involved in, IDA PMID:22319661
- Ddr2 (discoidin domain receptor tyrosine kinase 2): involved in, IEP PMID:16087782
- Nfatc1 (nuclear factor of activated T-cells 1): involved in, IEP PMID:23110133
- Hdac2 (histone deacetylase 2): involved in, IEP PMID:19553350
- Nos3 (nitric oxide synthase 3): involved in, IMP PMID:21792926
- Creb1 (cAMP responsive element binding protein 1): involved in, IEP PMID:21308733
- Igf1r (insulin-like growth factor 1 receptor): involved in, IPI with Crk PMID:12837295
- Snrnp70 (small nuclear ribonucleoprotein U1 subunit 70): involved in, IEP PMID:10022522
- Mrtfa (myocardin related transcription factor A): involved in, IEP PMID:21280178; IEP PMID:25962701
- Arg1 (arginase 1): involved in, IEP PMID:12069499
- Fn1 (fibronectin 1): involved in, IEP PMID:16669970
- Mapk14 (mitogen activated protein kinase 14): involved in, IEP PMID:33409963
- Dab2 (DAB adaptor protein 2): involved in, IEP PMID:21762377; ISO
- Fgfr2 (fibroblast growth factor receptor 2): involved in, IEP PMID:12648559
- Map3k7 (mitogen activated protein kinase kinase kinase 7): involved in, IDA PMID:16125722; IEP PMID:32581266; IEA
- Cdkn2b (cyclin-dependent kinase inhibitor 2B): involved in, IEP PMID:11369440
- Ctsk (cathepsin K): involved in, IEP PMID:23110133
- Star (steroidogenic acute regulatory protein): involved in, IEP PMID:18511507
- Myocd (myocardin): involved in, IEP PMID:21280178
- Zeb1 (zinc finger E-box binding homeobox 1): involved in, IEP PMID:16824956
- Pak2 (p21 (RAC1) activated kinase 2): involved in, IEP PMID:15629889
- Mir223 (microRNA 223): involved in, IEP PMID:29689569
- Dcstamp (dendrocyte expressed seven transmembrane protein): involved in, IEP PMID:23110133
- Pecam1 (platelet and endothelial cell adhesion molecule 1): involved in, IEP PMID:18466611
- Rapgef3 (Rap guanine nucleotide exchange factor 3): involved in, IEP PMID:23845590
- Cyp11a1 (cytochrome P450, family 11, subfamily a, polypeptide 1): involved in, IEP PMID:18511507
- Hsd3b1 (hydroxy-delta-5-steroid dehydrogenase, 3 beta- and steroid delta-isomerase 1): involved in, IEP PMID:18511507
- Pdgfa (platelet derived growth factor subunit A): involved in, IEP PMID:16039137
- L1cam (L1 cell adhesion molecule): involved in, IEP PMID:16686695
- Adgre1 (adhesion G protein-coupled receptor E1): involved in, IEP PMID:23110133
- Calcr (calcitonin receptor): involved in, IEP PMID:23110133
- Smad2 (SMAD family member 2): involved in, IEP PMID:33409963
- Pdia3 (protein disulfide isomerase family A, member 3): involved in, IEP PMID:15862831
- Apaf1 (apoptotic peptidase activating factor 1): involved in, IDA PMID:11003619
- Isl1 (ISL LIM homeobox 1): involved in, IEP PMID:23270756
- Pdgfd (platelet derived growth factor D): involved in, IMP PMID:23585135
- Parp1 (poly (ADP-ribose) polymerase 1): involved in, IEP PMID:22073128; IEP PMID:23260200
- Kdm6a (lysine demethylase 6A): involved in, IEP PMID:31266808
- AABR07043897.1: involved in, IEA
- Edn1 (endothelin 1): involved in, IEP PMID:8439651
- Acta2 (actin alpha 2, smooth muscle): involved in, IEP PMID:17043753
- Cx3cr1 (C-X3-C motif chemokine receptor 1): involved in, IEP PMID:12446007
- Stk16 (serine/threonine kinase 16): involved in, IDA PMID:10947953
- Kmt2a (lysine methyltransferase 2A): involved in, IMP PMID:31570196
- Serpine1 (serpin family E member 1): acts upstream of or within, ISO | involved in, IEP PMID:19247458
- Nox4 (NADPH oxidase 4): involved in, IEP PMID:18845355
- Id1 (inhibitor of DNA binding 1): involved in, IEP PMID:16628634
- Tgfb1: acts upstream of or within, ISO | involved in, ISS; IEA; ISO
- Dnmt1 (DNA methyltransferase 1): involved in, IMP PMID:24211420
- Akr1c3 (aldo-keto reductase family 1, member C3): involved in, IMP PMID:2401226
- Ccr5 (C-C motif chemokine receptor 5): involved in, IEP PMID:23110133
- Csf1r (colony stimulating factor 1 receptor): involved in, IEP PMID:23110133
- Mir125a (microRNA 125a): involved in, IEP PMID:29700287
- Muc4 (mucin 4, cell surface associated): involved in, IEP PMID:9857062
- Col1a1 (collagen type I alpha 1 chain): involved in, IEP PMID:19362560; IEP PMID:23560091

Genes annotated directly: involved in, IEA; ISO (11):
Nfkbiz Pde3a Wnt10a Sox5 Zfp36l2 Crkl Wwox Col4a2 Ankrd1 Wnt7a Smad4

Genes annotated directly: involved in, ISO (20):
- Acvrl1 (activin A receptor like type 1)
- Asz1 (ankyrin repeat, SAM and basic leucine zipper domain containing 1)
- Lims1 (LIM zinc finger domain containing 1)
- Mapk7 (mitogen-activated protein kinase 7)
- Mir130a (microRNA 130a)
- Mir142 (microRNA 142)
- Mir27a (microRNA 27a)
- Nr3c1 (nuclear receptor subfamily 3, group C, member 1)
- Pdcd5 (programmed cell death 5)
- Pde2a (phosphodiesterase 2A)
- Rock1 (Rho-associated coiled-coil containing protein kinase 1)
- Rock2 (Rho-associated coiled-coil containing protein kinase 2)
- Scx (scleraxis bHLH transcription factor)
- Sfrp1 (secreted frizzled-related protein 1)
- Sox6 (SRY-box transcription factor 6)
- Tgfbr1
- Wnt2 (Wnt family member 2)
- Wnt4 (Wnt family member 4)
- Wnt5a (Wnt family member 5A)
- Xcl1 (X-C motif chemokine ligand 1)

Genes annotated directly: involved in, ISS; ISO (4):
Dlx1, Hyal2, Mef2c, Zfp36l1

Genes annotated directly: acts upstream of or within, ISO (12):
- Cav1 (caveolin 1)
- Epb41l5 (erythrocyte membrane protein band 4.1 like 5)
- Fyn (FYN proto-oncogene, Src family tyrosine kinase)
- Mir155 (microRNA 155)
- Mir192 (microRNA 192)
- Mir21 (microRNA 21)
- Ppm1a (protein phosphatase, Mg2+/Mn2+ dependent, 1A)
- Ptk2 (protein tyrosine kinase 2)
- Runx1 (RUNX family transcription factor 1)
- Src (SRC proto-oncogene, non-receptor tyrosine kinase)
- Usp9x (ubiquitin specific peptidase 9, X-linked)
- Yes1 (YES proto-oncogene 1, Src family tyrosine kinase)

Further genes annotated to more specific terms (80):
- Acvr1 (activin A receptor type 1)
- Acvr1c (activin A receptor type 1C)
- Adam9 (ADAM metallopeptidase domain 9)
- Amhr2 (anti-Mullerian hormone receptor type 2)
- Appl1 (adaptor protein, phosphotyrosine interacting with PH domain and leucine zipper 1)
- Appl2 (adaptor protein, phosphotyrosine interacting with PH domain and leucine zipper 2)
- Arrb2 (arrestin, beta 2)
- Atf3 (activating transcription factor 3)
- Bambi (BMP and activin membrane-bound inhibitor)
- Bmp8b (bone morphogenetic protein 8b)
- Bmpr1a (bone morphogenetic protein receptor type 1A)
- Ccl2 (C-C motif chemokine ligand 2)
- Ccn3 (cellular communication network factor 3)
- Cdh5 (cadherin 5)
- Cited1 (Cbp/p300 interacting transactivator with ED-rich tail 1)
- Cited2 (Cbp/p300 interacting transactivator with ED-rich tail 2)
- Cldn5 (claudin 5)
- Col1a2 (collagen type I alpha 2 chain)
- Col3a1 (collagen type III alpha 1 chain)
- Dusp22 (dual specificity phosphatase 22)
- Eid2 (EP300 interacting inhibitor of differentiation 2)
- Eng (endoglin)
- Ero1a (endoplasmic reticulum oxidoreductase 1 alpha)
- Fermt2 (FERM domain containing kindlin 2)
- Foxh1 (forkhead box H1)
- Fshb (follicle stimulating hormone subunit beta)
- Fut8 (fucosyltransferase 8)
- Gcnt2 (glucosaminyl (N-acetyl) transferase 2)
- Gdf11 (growth differentiation factor 11)
- Hipk2 (homeodomain interacting protein kinase 2)
- Hpgd (15-hydroxyprostaglandin dehydrogenase)
- Itgb5 (integrin subunit beta 5)
- Itgb6 (integrin subunit beta 6)
- Itgb8 (integrin subunit beta 8)
- Jun (Jun proto-oncogene, AP-1 transcription factor subunit)
- Lgals5 (galectin 5)
- Lrp1 (LDL receptor related protein 1)
- Lrrc32 (leucine rich repeat containing 32)
- Ltbp2
- Ltbp3
- Ltbp4
- Map3k1 (mitogen-activated protein kinase kinase kinase 1)
- Mir143 (microRNA 143)
- Mir145 (microRNA 145)
- Mir183 (microRNA 183)
- Mir212 (microRNA 212)
- Mir26a1 (microRNA 26a-1)
- Mir30a (microRNA 30a)
- Mstn (myostatin)
- Ndp (norrin cystine knot growth factor NDP)
- Nlk (nemo like kinase)
- Nodal (nodal growth differentiation factor)
- Pml (PML nuclear body scaffold)
- Ptprk (protein tyrosine phosphatase, receptor type, K)
- Pxn (paxillin)
- Rgcc (regulator of cell cycle)
- Rgccl1 (regulator of cell cycle like 1)
- Selenon (selenoprotein N)
- Sirt1 (sirtuin 1)
- Skil (SKI-like proto-oncogene)
- Smad1 (SMAD family member 1)
- Smad5 (SMAD family member 5)
- Smad7 (SMAD family member 7)
- Smad9 (SMAD family member 9)
- Spi1 (Spi-1 proto-oncogene)
- Stat3 (signal transducer and activator of transcription 3)
- Tab1 (TGF-beta activated kinase 1/MAP3K7 binding protein 1)
- Tgfb2
- Tgfb3
- Tgfbr2
- Tgfbr3
- Tgfbr3l
- Tnrc6c (trinucleotide repeat containing adaptor 6C)
- Tp53 (tumor protein p53)
- Usp15 (ubiquitin specific peptidase 15)
- Wfikkn1 (WAP, follistatin/kazal, immunoglobulin, kunitz and netrin domain containing 1)
- Wfikkn2 (WAP, follistatin/kazal, immunoglobulin, kunitz and netrin domain containing 2)
- Zfyve9 (zinc finger FYVE-type containing 9)
- Zmiz1 (zinc finger, MIZ-type containing 1)
- Zyx (zyxin)

GO term: cellular response to transforming growth factor beta stimulus
Any process that results in a change in state or activity of a cell (in terms of movement, secretion, enzyme production, gene expression, etc.) as a result of a transforming growth factor beta stimulus.
Identifier: GO:0071560
Synonyms: cellular response to TGF-beta stimulus; cellular response to TGFbeta stimulus
Parent terms: is a cellular response to growth factor stimulus; is a response to transforming growth factor beta
Child terms with annotated genes: transforming growth factor beta receptor signaling pathway (95)
